# normal stress granule assembly during vegetative growth

Organism: Schizosaccharomyces pombe
Source: PomBase single-locus phenotype annotations

A cellular process phenotype observed in the vegetative growth phase of the life cycle in which stress granule assembly is normal (i.e. indistinguishable from wild type).

Genes whose perturbation gives this phenotype (9):
- ath1 (ataxin-2-like protein): ath1delta (deletion, microscopy) PMID:22328580
- csx1 (RNA-binding protein Csx1): csx1delta (deletion, microscopy) PMID:22328580
- cxr1 (splicing factor Cxr1): cxr1delta (deletion, microscopy) PMID:22328580
- nxt3 (ubiquitin protease cofactor Nxt3): nxt3+ (wild_type, Overexpression, microscopy) PMID:22328580; nxt3delta (deletion, microscopy) PMID:22328580
- pabp (major poly(A) binding protein Pabp/Pab1): pabpdelta (deletion, microscopy) PMID:20547592
- pka1 (cAMP-dependent protein kinase catalytic subunit Pka1): pka1delta (deletion, microscopy) PMID:21098141
- sty1 (mitogen-activated protein kinase Sty1): sty1delta (deletion, microscopy) PMID:32071154
- ubp3 (ubiquitin hydrolase Ubp3): ubp3delta (deletion, microscopy) PMID:22328580
- vgl1 (vigilin): vgl1delta (deletion, microscopy) PMID:20547592

Further genes annotated to more specific terms (5):
- mkt1 (post-transcriptional RNA stability regulator Mkt1)
- puf1 (RNA-binding protein)
- puf2 (pumilio family RNA-binding protein Puf2)
- puf3 (pumilio family RNA-binding protein Puf3)
- puf4 (RNA-binding protein)

Identifier: FYPO:0002350
Synonyms: normal cytoplasmic stress granule assembly during vegetative growth; normal stress granule formation during vegetative growth
Parent terms: is a normal cellular process during vegetative growth
Child terms with annotated genes: normal stress granule assembly during cellular response to heat (6)
